Gene set: Acute viral hepatitis
Species: Homo sapiens
Database: Enrichr library DisGeNET
Set type: genes associated with a disease
Resource: https://www.disgenet.org

Genes (11):
TLR3, TNF, IL10, ALB, RBM45, MIR197, NOS3, MIR122, HLA-DRB1, CASP8, MIR106A
